Thraustochytrium sp.: curated Gene Ontology annotations
Source: UniProt-GOA
Evidence codes: IDA direct assay

oxidoreductase activity, acting on paired donors, with oxidation of a pair of donors resulting in the reduction of molecular oxygen to two molecules of water (molecular function, GO:0016717)
- Fad5 (Acyl-lipid (8-3)-desaturase): enables, IDA PMID:11397798
- Fad4 (Acyl-lipid (7-3)-desaturase): enables, IDA PMID:11397798

long-chain fatty acid biosynthetic process (biological process, GO:0042759)
- Fad5: involved in, IDA PMID:11397798
- Fad4: involved in, IDA PMID:11397798

unsaturated fatty acid biosynthetic process (biological process, GO:0006636)
- Fad5: involved in, IDA PMID:11397798
- Fad4: involved in, IDA PMID:11397798
